Disease: retinitis pigmentosa 28
Species: Drosophila melanogaster
Database: Alliance of Genome Resources disease annotations
Description: A retinitis pigmentosa that has material basis in mutation in the FAM161A gene on chromosome 2p15.
Identifier: DOID:0110365
Synonyms: FAM161A-related condition; FAM161A-RELATED DISORDERS; retinitis pigmentosa type 28; RP28
Parent terms: is a autosomal recessive disease; is a retinitis pigmentosa
Evidence codes: IEA electronic annotation

Associated genes (1):
- CG1113 (uncharacterized protein): implicated via orthology, IEA based on FAM161A (Hsa), Fam161a (Mmu)
